Relations of Homo sapiens SGO2 in curated interaction databases, through Pathway Commons

SGO2 interacts with ADGRG2 (HPRD) [PMID 15174051]; ADRA1B (HPRD) [PMID 15174051]; AGA (HPRD) [PMID 15174051]; AHSG (HPRD) [PMID 15174051]; ALB (IntAct/BioGRID/HPRD) [PMID 15174051]; AMPD3 (HPRD) [PMID 15174051]; AP1M1 (HPRD) [PMID 15174051]; AP4E1 (HPRD) [PMID 15174051]; APOA1 (HPRD) [PMID 15174051]; APOA2 (HPRD) [PMID 15174051]; APOA4 (HPRD) [PMID 15174051]; APOC1 (HPRD) [PMID 15174051]; APOC2 (HPRD) [PMID 15174051]; APOC3 (HPRD) [PMID 15174051]; APOE (HPRD) [PMID 15174051]; ARL8B (IntAct/BioGRID) [PMID 26186194, 28514442, 33961781]; ATM (HPRD) [PMID 15174051]; AURKB (DIP) [PMID 20739936]; BBC3 (HPRD) [PMID 15174051]; BIRC3 (BioGRID) [PMID 30948266]; BRCA1 (IntAct/BioGRID) [PMID 29656893]; CABLES1 (HPRD) [PMID 15174051]; CALHM4 (IntAct/BioGRID) [PMID 28514442, 33961781]; CAMTA1 (HPRD) [PMID 15174051]; CAPZB (BioGRID) [PMID 35271311].
SGO2 interacts with CASQ2 (IntAct/BioGRID) [PMID 26186194, 28514442, 33961781]; CDC45 (HPRD) [PMID 15174051]; CDCA8 (IntAct/DIP/BioGRID) [PMID 20739936]; CDCP1 (HPRD) [PMID 15174051]; CENPA (BioGRID) [PMID 34079125]; CEP170 (IntAct) [PMID 35709258]; CEP44 (HPRD) [PMID 15174051]; CFB (HPRD) [PMID 15174051]; CFD (HPRD) [PMID 15174051]; CFH (HPRD) [PMID 15174051]; CHKB (HPRD) [PMID 15174051]; CLCA2 (HPRD) [PMID 15174051]; CNOT1 (HPRD) [PMID 15174051]; COIL (BioGRID) [PMID 34079125]; CRB1 (HPRD) [PMID 15174051]; CROT (HPRD) [PMID 15174051]; CSNK1E (BioGRID) [PMID 26186194]; CSNK2A2 (BioGRID) [PMID 35271311]; CST3 (HPRD) [PMID 15174051]; CTSL (HPRD) [PMID 15174051]; DCD (HPRD) [PMID 15174051]; DERL1 (HPRD) [PMID 15174051]; DGKG (HPRD) [PMID 15174051]; DICER1 (HPRD) [PMID 15174051]; DMD (HPRD) [PMID 15174051].
SGO2 interacts with DSG4 (IntAct/BioGRID) [PMID 26186194, 28514442, 33961781]; DUSP14 (IntAct/BioGRID) [PMID 26186194, 28514442, 33961781]; EGLN3 (IntAct/BioGRID) [PMID 26972000]; EIF1AX (BioGRID) [PMID 26186194]; EXOSC8 (BioGRID) [PMID 34133714]; F2 (HPRD) [PMID 15174051]; F7 (HPRD) [PMID 15174051]; FANCD2 (BioGRID) [PMID 31180492]; FBXO38 (BioGRID) [PMID 30804394]; FEM1A (BioGRID) [PMID 33961781]; FGA (HPRD) [PMID 15174051]; FN1 (HPRD) [PMID 15174051]; GABBR1 (HPRD) [PMID 15174051]; GARIN5B (HPRD) [PMID 15174051]; GCN1 (HPRD) [PMID 15174051]; GFAP (HPRD) [PMID 15174051]; GJC2 (HPRD) [PMID 15174051]; GNB2 (BioGRID) [PMID 26186194]; GRAP2 (HPRD) [PMID 15174051]; GSN (HPRD) [PMID 15174051]; H2BC10 (IntAct/BioGRID) [PMID 25281560]; H2BC11 (BioGRID) [PMID 26186194]; H2BC21 (IntAct/BioGRID) [PMID 30021884]; H2BC4 (IntAct/BioGRID) [PMID 25281560]; H2BC6 (IntAct/BioGRID) [PMID 25281560].
SGO2 interacts with H2BC7 (IntAct/BioGRID) [PMID 25281560]; H2BC8 (IntAct/BioGRID) [PMID 25281560]; H3-3A (IntAct/BioGRID) [PMID 26186194, 28514442, 33961781]; H3-3B (IntAct/BioGRID) [PMID 26186194, 28514442, 33961781]; H3-7 (IntAct/BioGRID) [PMID 26186194, 28514442, 33961781]; H3C1 (BioGRID) [PMID 36089195]; H3C10 (BioGRID) [PMID 36089195]; H3C11 (BioGRID) [PMID 36089195]; H3C12 (BioGRID) [PMID 36089195]; H3C2 (BioGRID) [PMID 36089195]; H3C3 (BioGRID) [PMID 36089195]; H3C4 (BioGRID) [PMID 36089195]; H3C6 (BioGRID) [PMID 36089195]; H3C7 (BioGRID) [PMID 36089195]; H3C8 (BioGRID) [PMID 36089195]; HEPHL1 (IntAct/BioGRID) [PMID 26186194, 28514442, 33961781]; HP (HPRD) [PMID 15174051]; HPX (HPRD) [PMID 15174051]; HSCB (IntAct/BioGRID) [PMID 28380382]; HSPA4 (BioGRID) [PMID 35271311]; IER2 (IntAct/BioGRID) [PMID 26186194, 28514442, 33961781]; IGDCC4 (HPRD) [PMID 15174051]; IGHG1 (HPRD) [PMID 15174051]; IGKC (HPRD) [PMID 15174051]; ITGA2 (HPRD) [PMID 15174051].
SGO2 interacts with ITGB5 (HPRD) [PMID 15174051]; ITIH1 (HPRD) [PMID 15174051]; JARID2 (HPRD) [PMID 15174051]; KCNMA1 (HPRD) [PMID 15174051]; KIF2C (IntAct) [PMID 21666598]; KLK3 (HPRD) [PMID 15174051]; KRT1 (HPRD) [PMID 15174051]; KRT10 (HPRD) [PMID 15174051]; KRT13 (HPRD) [PMID 15174051]; KRT14 (HPRD) [PMID 15174051]; KRT16 (HPRD) [PMID 15174051]; KRT5 (HPRD) [PMID 15174051]; KRT6A (HPRD) [PMID 15174051]; KRT6B (HPRD) [PMID 15174051]; KRT9 (HPRD) [PMID 15174051]; LAT (HPRD) [PMID 15174051]; LDB3 (HPRD) [PMID 15174051]; LRRC15 (IntAct/BioGRID) [PMID 26186194, 28514442, 33961781]; LYG2 (IntAct/BioGRID) [PMID 26186194, 28514442, 33961781]; LYPLA2 (IntAct/BioGRID) [PMID 26186194, 28514442, 33961781]; MAD2L1 (IntAct/BioGRID) [PMID 21666598, 33961781]; MAD2L1BP (IntAct) [PMID 21666598]; MIA2 (HPRD) [PMID 15174051]; MYC (IntAct) [PMID 21150319]; MYL4 (HPRD) [PMID 15174051].
SGO2 interacts with NCOA3 (HPRD) [PMID 15174051]; NLE1 (BioGRID) [PMID 37689310]; NLRC4 (HPRD) [PMID 15174051]; NPHS1 (HPRD) [PMID 15174051]; OBSL1 (HPRD) [PMID 15174051]; OR2T6 (HPRD) [PMID 15174051]; OR3A2 (HPRD) [PMID 15174051]; OR8D2 (HPRD) [PMID 15174051]; PADI3 (IntAct/BioGRID) [PMID 26186194, 28514442, 33961781]; PALB2 (HPRD) [PMID 15174051]; PARP1 (BioGRID) [PMID 34079125]; PCDH1 (HPRD) [PMID 15174051]; PCED1B (HPRD) [PMID 15174051]; PDE4B (HPRD) [PMID 15174051]; PDZRN4 (HPRD) [PMID 15174051]; PEG3 (HPRD) [PMID 15174051]; PF4V1 (HPRD) [PMID 15174051]; PKP1 (BioGRID) [PMID 26186194, 33961781]; PKP3 (IntAct/BioGRID) [PMID 26186194, 28514442, 33961781]; PLA2G4F (HPRD) [PMID 15174051]; PLAG1 (HPRD) [PMID 15174051]; PLP2 (BioGRID) [PMID 26186194]; POLR1E (BioGRID) [PMID 34079125]; POLR1G (BioGRID) [PMID 34079125]; POU6F2 (HPRD) [PMID 15174051].
SGO2 interacts with PPBP (HPRD) [PMID 15174051]; PPM1A (IntAct) [PMID 16541025]; PPP1CA (IntAct) [PMID 21666598]; PPP2CA (IntAct/BioGRID/HPRD) [PMID 16541025, 26186194, 28514442, 33961781]; PPP2R1A (IntAct/BioGRID/HPRD) [PMID 16541025, 26496610, 33961781]; PPP2R1B (IntAct/BioGRID/HPRD) [PMID 16541025, 26186194, 28514442]; PPP2R2B (IntAct) [PMID 19156129]; PPP2R2D (IntAct/BioGRID) [PMID 28514442, 33961781]; PPP2R5A (IntAct/BioGRID) [PMID 16541025, 33961781]; PPP2R5D (IntAct) [PMID 16541025, 21666598]; PPP2R5E (IntAct) [PMID 16541025]; PREP (IntAct/BioGRID) [PMID 26186194, 28514442, 33961781]; PRG4 (HPRD) [PMID 15174051]; PRSS3 (HPRD) [PMID 15174051]; QTRT2 (HPRD) [PMID 15174051]; RANBP2 (HPRD) [PMID 15174051]; RANBP3 (HPRD) [PMID 15174051]; RESF1 (HPRD) [PMID 15174051]; RGN (IntAct/BioGRID) [PMID 28514442]; RLF (HPRD) [PMID 15174051]; RYR2 (HPRD) [PMID 15174051]; S100B (BioGRID) [PMID 33961781]; SACS (HPRD) [PMID 15174051]; SCAF1 (HPRD) [PMID 15174051]; SCN5A (HPRD) [PMID 15174051].
SGO2 interacts with SEC61B (HPRD) [PMID 15174051]; SELENBP1 (IntAct/BioGRID) [PMID 26186194, 28514442, 33961781]; SEMA6C (HPRD) [PMID 15174051]; SERPINB13 (BioGRID) [PMID 26186194, 33961781]; SERPINB5 (BioGRID) [PMID 26186194, 33961781]; SERPING1 (HPRD) [PMID 15174051]; SET (IntAct/BioGRID) [PMID 16541025, 32296183, 33961781]; SETX (HPRD) [PMID 15174051]; SGO1 (DIP) [PMID 20739936]; SH3BP5 (HPRD) [PMID 15174051]; SIRT6 (BioGRID) [PMID 34244565]; SLA2 (HPRD) [PMID 15174051]; SLAIN2 (BioGRID) [PMID 30217970]; SLC1A5 (HPRD) [PMID 15174051]; SLC25A13 (HPRD) [PMID 15174051]; SLC9A8 (HPRD) [PMID 15174051]; SORBS3 (HPRD) [PMID 15174051]; SOX2 (IntAct/BioGRID) [PMID 23667531]; SPAST (HPRD) [PMID 15174051]; SPATA31A7 (HPRD) [PMID 15174051]; SPATS2L (IntAct/BioGRID) [PMID 26496610]; SPDL1 (BioGRID) [PMID 30258100]; ST13 (HPRD) [PMID 15174051]; THRAP3 (HPRD) [PMID 15174051]; TIAM1 (HPRD) [PMID 15174051].
SGO2 interacts with TLN2 (HPRD) [PMID 15174051]; TMEM115 (HPRD) [PMID 15174051]; TRAPPC11 (HPRD) [PMID 15174051]; TSC22D1 (HPRD) [PMID 15174051]; TTN (HPRD) [PMID 15174051]; TTPAL (HPRD) [PMID 15174051]; TTR (HPRD) [PMID 15174051]; TUSC2 (IntAct/BioGRID) [PMID 17353931]; VSIG8 (IntAct/BioGRID) [PMID 26186194, 28514442, 33961781]; WDR83 (IntAct/BioGRID) [PMID 26186194, 28514442, 33961781]; ZNF232 (HPRD) [PMID 15174051]; ZNF292 (HPRD) [PMID 15174051].
SGO2 is in a complex with DYNLL1 (CORUM) [PMID 21402792]; KNSTRN (CORUM) [PMID 21402792]; PLK1 (CORUM) [PMID 21402792]; SPAG5 (CORUM) [PMID 21402792].